Organism: Homo sapiens
Source: DisGeNET, all sources
Class: Disease or Syndrome

Score 0.3 or more (1):
- NR5A2 (nuclear receptor subfamily 5 group A member 2)

Score below 0.1, mostly text-mined (31):
- AMH (anti-Mullerian hormone)
- DRD3 (dopamine receptor D3)
- FSHR (follicle stimulating hormone receptor)
- NPPC (natriuretic peptide C)
- NPR2 (natriuretic peptide receptor 2)
- MAPK3 (mitogen-activated protein kinase 3)
- PRL (prolactin)
- MAP3K8 (mitogen-activated protein kinase kinase kinase 8)
- CYP19A1 (cytochrome P450 family 19 subfamily A member 1)
- DRD2 (dopamine receptor D2)
- EPHA7 (EPH receptor A7)
- ESR2 (estrogen receptor 2)
- IL1B (interleukin 1 beta)
- INS (insulin)
- INSR (insulin receptor)
- LHCGR (luteinizing hormone/choriogonadotropin receptor)
- LOX (lysyl oxidase)
- MMP9 (matrix metallopeptidase 9)
- MPO (myeloperoxidase)
- FURIN (furin, paired basic amino acid cleaving enzyme)
- PCOS1 (polycystic ovary syndrome 1)
- PHB1 (prohibitin 1)
- BRD2 (bromodomain containing 2)
- STAU1 (staufen double-stranded RNA binding protein 1)
- TRH (thyrotropin releasing hormone)
- VEGFA (vascular endothelial growth factor A)
- PAPSS2 (3'-phosphoadenosine 5'-phosphosulfate synthase 2)
- BMP15 (bone morphogenetic protein 15)
- DENND1A (DENN domain containing 1A)
- KISS1R (KISS1 receptor)
- AOPEP (aminopeptidase O (putative))

Disease: Anovulation
UMLS: C0003128
